# cardiolipin binding

Organism: Nakaseomyces glabratus CBS 138
Source: Gene Ontology annotations
Aspect: molecular function
Evidence codes: IEA electronic annotation

Binding to cardiolipin.

Genes annotated directly (1):
- CAGL0G03861g: enables, IEA

Identifier: GO:1901612
Parent terms: is a phosphatidylglycerol binding
